BIOCARTA_DICER_PATHWAY
Homo sapiens, MSigDB 2026.2.Hs, BioCarta pathways

Dicer Pathway

Members (5):
AGO1, AGO2, AGO3, AGO4, DICER1
